Set: Adipose-L2-hEndM
Species: Homo sapiens
Database: Enrichr library Azimuth 2023
Set type: marker genes of a cell type
Resource: https://azimuth.hubmapconsortium.org/

Genes (9):
AC012404.1, AC012409.2, CACNA1C, CNTN4, DPP6, MEIS1, PALLD, PRLR, SYT1
